Organism: Rattus norvegicus
Source: Gene Ontology annotations
Aspect: biological process
Evidence codes: IBA biological aspect of ancestor; IEA electronic annotation; ISO sequence orthology

Genes annotated directly (7):
- B3gnt3 (UDP-GlcNAc:betaGal beta-1,3-N-acetylglucosaminyltransferase 3): involved in, IBA; ISO
- B3gnt2 (UDP-GlcNAc:betaGal beta-1,3-N-acetylglucosaminyltransferase 2): involved in, IBA; IEA; ISO
- B3gnt9 (UDP-GlcNAc:betaGal beta-1,3-N-acetylglucosaminyltransferase 9): involved in, IBA
- B3gnt6 (UDP-GlcNAc:betaGal beta-1,3-N-acetylglucosaminyltransferase 6): involved in, IBA
- B4galt5 (beta-1,4-galactosyltransferase 5): acts upstream of or within, ISO
- B3gnt8 (UDP-GlcNAc:betaGal beta-1,3-N-acetylglucosaminyltransferase 8): involved in, IBA; IEA; ISO
- B3gnt4 (UDP-GlcNAc:betaGal beta-1,3-N-acetylglucosaminyltransferase 4): involved in, ISO

Shown not to apply (1):
- B4gat1 (beta-1,4-glucuronyltransferase 1): involved in, ISO

GO term: poly-N-acetyllactosamine biosynthetic process
The chemical reactions and pathways resulting in the formation of poly-N-acetyllactosamine, a carbohydrate composed of N-acetyllactosamine repeats (Gal-beta-1,4-GlcNAc-beta-1,3)n.
Identifier: GO:0030311
Synonyms: poly-N-acetyllactosamine anabolism; poly-N-acetyllactosamine biosynthesis; poly-N-acetyllactosamine formation; poly-N-acetyllactosamine synthesis
Parent terms: is a aminoglycan biosynthetic process; is a poly-N-acetyllactosamine metabolic process
